Organism: Mus musculus
Source: singleCellBase
Tissue: Gastruloids

Markers, PMID 32076263 (2):
- Cdh5 (cadherin 5)
- Tie1 (tyrosine kinase with immunoglobulin-like and EGF-like domains 1)

Markers, PMID 32076263 (1):
Etv2

Markers, PMID 32076263 (1):
Kdr

Cell type: Endothelial cells, Gastruloids
Subtypes: Endothelium; Haemato-endothelial progenitors; Haemato-endothelial progenitors and endothelium
Papers: Single-cell and spatial transcriptomics reveal somitogenesis in gastruloids
